urethral sphincter sclerosis
Homo sapiens, Harmonizome dataset GWASdb SNP-Phenotype Associations

Link: http://jjwanglab.org/gwasdb/gwasdb2/gwasdb2/go_trait/HP:0008664
Set type: phenotype
Association: gene-phenotype associations by manual GWAS curation
Measurement: genetic association by data aggregation from genome-wide association and other genetic association studies

Genes (365):
HLA-DRA, IL23R, STAT4, TSBP1, LPP, ATG16L1, NOTCH4, TNXB, BLTP1, OTUD3, ATXN2, ITGAM, HLA-DPA1, ERBB3, BAG6, TAP2, MCCD1, CARINH, HLA-F-AS1, EHMT2, CLEC16A, HLA-DMB, C2, NAA25, CD58,
NKX2-3, ETS1, CTSH, HLA-DQA2, HLA-DQB2, HLA-DRB4, IL13, EVI5, TAGAP, ZGPAT, CFB, TRAF1, TNFRSF1A, TNFSF14, AHI1, TNPO3, LACC1, BTNL2, PUS10, TNIP1, HLA-DQA1, TNFAIP3, GSDMB, CEP43, MST1,
MMEL1, BACH2, GLIS3, ANKRD55, CD86, SIRPG, IL2RA, HLA-DMA, CCR6, CD69, IFIH1, PRKD2, CYP24A1, METTL1, CDSN, PSORS1C1, POU5F1, CTLA4, CBLB, STAT3, SP140, PTPN2, TNFSF15, TCF19, SLC30A7,
KIF1B, BANK1, RNF5, BRD2, NCOA5, SPRED2, PPT2, CDKAL1, ZMIZ1, STAT2, LOC100506459, ITLN1, JAZF1, INAVA, ATXN2L, AGAP2, HORMAD2, SBNO2, DHX16, ICOSLG, AGER, TIMMDC1, MALT1, CD247, CD6,
IGF2, PHRF1, DKKL1, MAPK1, ZNF767P, SKAP2, ICOS, RNASEL, HLA-DPB1, PXK, PLEK, PVT1, ARHGAP31, CD40, CLECL1, CD226, SPATA2, MPV17L2, MERTK, C6orf15, ADAD1, SLC15A2, UBASH3A, BATF, CIMAP1B,
IL7R, CTNNA3, MLANA, ZFP90, LOC100506047, SLC44A4, IL17REL, MACIR, FAM107A, HLA-F, RPS6KB1, KCNMA1, ZBTB46, MANBA, SOX5, PRRC2A, HSPA1L, WHR1, MGAT5, EPS15L1, SKIC2, HCG22, HACE1, PRKRA, SPEF2,
LOC100294145, NELFE, SAE1, AK5, SUMF1, MSH5, MPHOSPH9, MYNN, SNHG28, TMEM39A, CLSTN2, SYK, GRB10, ARHGEF10, GPC5, PVR, ZNF433, KIF21B, VAV2, TRIM31, KANK1, MUCL3, LINC01551, ASAP1, PDZRN4,
CSMD1, LEKR1, NDFIP1, DNAJB11, RAPGEF5, RPL5, RREB1, RELN, FCRL3, NRXN1, MOG, C1GALT1, ALPK2, TRIM2, EGFL6, CHST12, PLCL2, NLRP11, CARMIL1, SLC24A3, TIAM1, TOGARAM2, TLL1, PCSK5, YWHAG,
MET, AXDND1, OPCML, TG, KPNB1, IL12A, LOC100506023, NCKAP5, GPR75-ASB3, SAMD12, VTI1A, POPDC3, POU2F3, FHIT, DDX39B, IMMP2L, HSDL1, ETV6, CDH18, PCDH7, DYSF, DIPK1A, ELMO1, ERBB4, PHACTR2,
HS6ST3, TRIM10, HDAC9, SDCBP2, NXN, TBC1D4, CLDN14, RNF213, PARD3B, TNKS, SMAD3, EFNA5, APBB1IP, MCTP2, CNDP2, GRM7, DGKQ, DPPA2, PKIA, HEMK1, RBMS3, CCHCR1, MAML3, GATC, CYFIP1,
NKAIN2, ALDH1A2, EVA1A, HSD17B2, CD300A, ZNF423, NSD1, CASK, COL27A1, SLIT3, NPHS2, DENND1A, ERG, TGFBR3, LRRC4C, PSORS1C2, ANKRD26P3, GRIK1, NRG1, GALNT17, CTNND2, STX8, E2F5, MAGEB10, TNP2,
RBFOX1, TRAPPC9, ST6GALNAC3, LOC388210, CACNA2D1, CPVL, MUC22, PTCHD1-AS, CPE, KSR2, ARHGEF12, CADM2, MUC21, SYN3, ZBTB20, CRACD, CPNE4, AACS, RIN2, BABAM2, ARHGEF3, TRIM26, ASB3, APOM, DNAAF4,
A2ML1, PLXNA2, CNTN6, ROBO2, OSBP2, NCF4, IL6, EPHA6, SFSWAP, LOC158435, RPS6KA1, ARHGAP17, PPP3CA, ZFP69, IL7, RAB3B, HNRNPLL, RRP1B, ALK, ARMC9, GFI1, AGBL1, KDM4C, TSPAN16, IRAK2,
GRIK4, GIMAP1-GIMAP5, DSCAML1, NOL10, TENM4, CENPM, AGPAT1, CHODL, RSPO2, NPAS3, C1QB, SUSD3, DOCK2, SORBS2, CADPS2, FBXO32, USP8, HPGDS, DNM3, LRRK1, UNC5B, PTGER3, CTNNA2, ICAM3, PDZD2,
CDH11, TTYH2, IL12RB2, HAPLN1, COL25A1, PAK5, TAFA1, MXD1, HDGFL3, DIAPH1, CYB5B, LOC440600, KLRB1, DSCAM, STK39
